NEURODEGENERATION, CHILDHOOD-ONSET, WITH CEREBELLAR ATAXIA AND COGNITIVE DECLINE
Rattus norvegicus, Rat Genome Database disease ontology annotations

This disease is characterized by the onset of progressive gait and truncal ataxia in early childhood. Affected individuals have muscle weakness and atrophy and sensorimotor axonal neuropathy.

Identifier: DOID:9004553
Synonyms: CONDCAC
Parent terms: is a cerebellar ataxia; is a neurodegenerative disease
Evidence codes: ISO sequence orthology

Genes annotated directly (1):
- Caprin1 (cell cycle associated protein 1): ISO from OMIM; ISO from ClinVar PMID:25741868
